# SJNB-5

Organism: Homo sapiens
Source: Enrichr library DepMap WG CRISPR Screens Sanger CellLines 2019
Set type: genes whose CRISPR knockout reduces the fitness of a cancer cell line
Resource: https://depmap.org/

Genes (438):
MYL12A, EXOC2, ADAR, SKA3, YEATS4, NDUFC2, ATP5MGL, EIF4B, PIK3C3, SOD2, SLC25A5, ELP2, UBA3, ZNHIT3, XAGE3, VPS53, CENPH, USP36, COXFA4, RRAGA, LGALS9C, GNB1L, ISCA1, FTSJ3, SERBP1,
ACTB, TTF1, RPS19BP1, HEATR3, PRKRA, SNAPIN, PRRC2A, PCNT, ARID4B, HSF2BP, VPS13D, CHMP5, NUP35, ATP5F1C, GEMIN2, PGAM1, CEP350, MRPL3, AKR1D1, VPS72, TUBE1, HSPD1, CCDC174, ING3, SSX3,
CEP192, EXOC1, NAA25, MOB4, KXD1, VCF2, NDUFB10, TMEM242, ATP5F1B, COA5, APOOL, TEKT4, DCLRE1B, MRPS35, AIRIM, EXTL3, BTBD7, ANLN, MIS18BP1, CCNL1, DOHH, MRPS18C, METTL17, IGLL1, NDUFA9,
VTI1B, MED26, SASS6, PRPF39, CDS2, GTF2H2, IDI1, PRAC1, PRP4K, PRDX3, EIF4G1, KRTAP21-2, RTTN, AK3, MED29, ZNF85, PTMS, MT1H, ZZZ3, MATR3, GLRX3, MAU2, AP3S1, RANBP2, KRTAP5-8,
TPRKB, PDSS1, MRPL37, PPP1R15B, ELK1, BTF3, POLR2M, KANSL1, HIRA, PAF1, PIP5K1A, FERMT2, HSCB, SPRR1B, EED, IFNL2, TRIM48, TELO2, DICER1, EXOC5, EEF1G, NDUFA13, TUBB8, NOL11, CENPT,
POU5F1, TEFM, ZC3H4, WDR48, PTTG2, TAF8, ZC3H13, SHQ1, MT1M, ATP5MC2, GOLT1B, TTC4, ANKRD11, DCP2, HUWE1, PNKP, MED12, TRAPPC13, PIGY, MDM4, EAPP, NONO, TIMM22, ZNHIT6, GPX4,
RRP36, VRK1, COX6B1, NRBF2, CRIPTO, PPP2R5E, BRCA2, PRB1, ARHGAP11A, RNF168, SPANXD, STRADB, DDX11, RBM7, MRPS26, POLR1E, ACTR8, SLC39A10, GON4L, DROSHA, NEK8, SNIP1, NFYB, CITED4, CDK2,
AVPR1A, TBC1D31, MARS2, TUBG2, RPL10, BAK1, TOMM70, TCERG1, NDUFB4, SVBP, EXOC4, GOLGA8M, TFB2M, SLX9, OSTC, NDUFAF6, NUMA1, ZNF705G, ZNHIT1, PPP2R3C, ARID2, CEPT1, TGFBRAP1, OSBP, NUDCD3,
ASAH1, SRSF6, EPPIN-WFDC6, EXOSC10, FUBP1, SNRPC, ELP5, SNRPA, RBSN, DIS3, EHMT2, DDX55, SCARF1, NDOR1, VPS33A, VPS8, RPP25L, PPP1CA, LIMS4, BNIP3, TRAIP, SRPRB, MRPL43, ERCC6L, CEP55,
INTS5, EIF3K, COPS3, PLEKHM1, NAE1, NOP53, VPS16, COMMD6, CEP57, GAR1, NOTCH2NLA, CXCL2, COQ4, UBA6, ATP5PO, RTCB, MMS19, TSEN2, BMPR1A, CTU2, EZH2, MRPL58, ALG13, ZMAT5, MDM2,
MRPL27, FNTB, ZNF705D, CTAG1B, ISCA2, ORC3, NKAPD1, BTAF1, PTBP1, RPN2, BUD13, DDX51, NDUFB7, VCX2, LGALS9, NDUFAF4, PNISR, ACTR3C, PAXBP1, ZMAT2, RTEL1, GFER, HIGD2A, PDCD5, PERP,
RNF40, GPATCH1, TLK2, RNF103-CHMP3, BDP1, ODF1, SCYL1, KIF20A, NDUFA11, ORC5, TRIB2, FAM86C1P, KTI12, PSMD8, NELFA, AK2, BIRC2, MRPL11, CD3D, NAA30, PDCD6IP, USP8, GTF3C5, CCAR1, CYCS,
TBCC, MCMBP, GTF2H4, SLIRP, NSUN4, DDX1, MRPL10, DHX33, CCDC107, DDA1, DEFB103B, CXXC1, C4orf46, FCGR1A, GOT2, KEAP1, PDE6H, SCGB1C1, FRG1, OIP5, MRGBP, CEP57L1, ELF2, EXOG, NT5DC1,
H2AZ1, HUS1, STIL, NUP58, ATL2, E4F1, NDUFB5, FXN, HMGB3, RAB1A, WDR74, SMG7, YY1, CTDNEP1, YIPF5, DNMT1, CPSF4, MRPS22, NBAS, NAA38, PI4KA, TDP2, KRTAP12-4, SARS2, MYG1,
ATG9A, ARL14EP, VPS54, KRTAP4-4, KAT5, ATP5PD, PRB4, MIX23, AP1S2, POLR1D, ADAT3, MRPS5, ACADSB, EXOC8, F8A3, VCX, SOFU1, RFC1, LENG8, PDS5A, MOCS3, USP18, VPS37A, CCDC12, SUZ12,
SUPT4H1, CLASRP, MYCN, CENPF, TRA2B, MLST8, CDCA5, ANKRD65, SRP72, NDE1, ARFRP1, IPO7, TAF5, HGS, NIPBL, TAF2, VPS36, ASCC3, CDK12, NDUFB6, ANKRD52, KHSRP, MRPL13, VPS45, THG1L,
SFSWAP, CDCA2, PSTK, RTRAF, PTMA, UFC1, SLC25A38, CCDC86, YARS2, MED8, NOC4L, PRCC, RBM48, CEND1, NACA, METAP1, LCMT1, ASH2L, ZNF574, EDF1, CSTF1, GTF3C3, CWC25, AARS2, DEFB4A,
CIT, ZNF236, CTAGE9, TBCE, HDAC2, SPRR2G, MCTS1, COX11, PIK3CA, PPP1R35, SKP2, MED19, NDUFS1
